normal growth on cisplatin
Schizosaccharomyces pombe, PomBase single-locus phenotype annotations

A phenotype in which vegetative cell population growth is normal (i.e. indistinguishable from wild type) in a medium containing cisplatin.

Identifier: FYPO:0001023
Synonyms: normal cell population growth in presence of cisplatin; normal cell population growth on cisplatin; normal growth on cis-DDP; normal vegetative cell population growth on cisplatin
Parent terms: is a normal vegetative cell population growth

Genes whose perturbation gives this phenotype (41):
- atf1 (Atf-CREB family transcription factor Atf1): atf1delta (deletion, cell growth assay) PMID:9585505
- atg7 (activating enzyme Atg7p): atg7delta (deletion, cell growth assay) PMID:21247416
- brl1 (histone H2B-K119 ubiquitin ligase complex (HULC) subunit, ubiquitin-protein ligase E3 Brl1): brl1delta (deletion, cell growth assay) PMID:21247416
- cul3 (cullin 3): cul3delta (deletion, cell growth assay) PMID:21247416
- cut8 (nuclear proteasome tethering factor Cut8): cut8delta (deletion, cell growth assay) PMID:21247416
- dma1 (mitotic spindle checkpoint ubiquitin ligase Dma1): dma1delta (deletion, cell growth assay) PMID:21247416
- dsk2 (ubiquitin domain-containing protein Dsk2): dsk2delta (deletion, cell growth assay) PMID:21247416
- hmt1 (vacuolar phytochelatin and glutathione S-conjugate ABC family transmembrane transporter Hmt1): hmt1+ (wild_type, Overexpression, cell growth assay) PMID:9016341
- hul5 (ubiquitin-protein ligase E3): hul5delta (deletion, cell growth assay) PMID:21247416
- lub1 (WD repeat protein Lub1): lub1delta (deletion, cell growth assay) PMID:21247416
- mrz1 (ubiquitin-protein ligase E3): mrz1delta (deletion, cell growth assay) PMID:21247416
- mug94 (protein mug94): mug94delta (deletion, cell growth assay) PMID:21247416
- mus81 (Holliday junction resolvase subunit Mus81): mus81delta (deletion, competitive growth assay) PMID:30148840
- pap1 (DNA-binding transcription factor, oxidative stress-responsive Pap1/Caf3): pap1delta (deletion, cell growth assay) PMID:9585505
- pep3 (ubiquitin-protein ligase E3): pep3delta (deletion, cell growth assay) PMID:21247416
- pre6 (proteasome core particle subunit alpha 4): pre6delta (deletion, cell growth assay) PMID:21247416
- pub2 (HECT-type ubiquitin-protein ligase E3 Pub2): pub2delta (deletion, cell growth assay) PMID:21247416
- pub3 (HECT-type ubiquitin-protein ligase Pub3): pub3delta (deletion, cell growth assay) PMID:21247416
- rad2 (FEN-1 endonuclease Rad2): rad2-44 (unknown, Not assayed or wild type, cell growth assay) PMID:9658208
- rad52 (DNA recombination mediator Rad52 (previously Rad22)): rad52-S365A (amino_acid_mutation, Not assayed or wild type, cell growth assay) PMID:39789818
- rpt4 (proteasome regulatory subunit Rpt4): rpt4delta (deletion, cell growth assay) PMID:21247416
- sde2 (splicing regulator Sde2): sde2delta (deletion, cell growth assay) PMID:21247416
- SPOM_SPBC15C4.06C (ubiquitin-protein ligase E3): rnf181delta (deletion, cell growth assay) PMID:21247416
- SPOM_SPBC800.12C (ubiquitin family protein): SPBC800.12cdelta (deletion, cell growth assay) PMID:21247416
- tfx1 (translin family protein): tfx1delta (deletion, cell growth assay) PMID:18062930
- tsn1 (translin): tsn1delta (deletion, cell growth assay) PMID:18062930
- ubc1 (ubiquitin conjugating enzyme Ubc1): ubc1delta (deletion, cell growth assay) PMID:21247416
- ubc14 (ubiquitin conjugating enzyme Ubc14): ubc14delta (deletion, cell growth assay) PMID:21247416
- ubc16 (ubiquitin conjugating enzyme Ubc16): pex4delta (deletion, cell growth assay) PMID:21247416
- ubp14 (ubiquitin hydrolase Ubp14): ubp14delta (deletion, cell growth assay) PMID:21247416
- ubp3 (ubiquitin hydrolase Ubp3): ubp3delta (deletion, cell growth assay) PMID:21247416
- ubp4 (ubiquitin hydrolase Ubp4): ubp4delta (deletion, cell growth assay) PMID:21247416
- ubp5 (ubiquitin hydrolase Ubp5): ubp5delta (deletion, cell growth assay) PMID:21247416
- ubp6 (ubiquitin hydrolase Ubp6): ubp6delta (deletion, cell growth assay) PMID:21247416
- ubp7 (ubiquitin hydrolase Ubp7): ubp7delta (deletion, cell growth assay) PMID:21247416
- ubp8 (SAGA complex ubiquitin Ubp8): ubp8delta (deletion, cell growth assay) PMID:21247416
- ubr11 (ubiquitin-protein ligase E3 Ubr11): ubr11delta (deletion, cell growth assay) PMID:21247416
- uch1 (ubiquitin hydrolase Uch1): uch1delta (deletion, cell growth assay) PMID:21247416
- uch2 (ubiquitin hydrolase Uch2): uch2delta (deletion, cell growth assay) PMID:21247416
- ulp1 (SUMO deconjugating enzyme Ulp1): ulp1delta (deletion, cell growth assay) PMID:21247416
- wss2 (ubiquitin/metalloprotease fusion protein): wss2delta (deletion, cell growth assay) PMID:21247416
